Disease: peroxisome biogenesis disorder 10B
Species: Caenorhabditis elegans
Database: Alliance of Genome Resources disease annotations
Description: A peroxisomal biogenesis disorder that is characterized by the overlapping phenotypes of neonatal adrenoleukodystrophy and infantile Refsum disease and that has material basis in compound heterozygous mutation in the PEX3 gene on chromosome 6q24.
Identifier: DOID:0081440
Synonyms: PBD10B
Parent terms: is a autosomal recessive disease; is a peroxisomal biogenesis disorder
Evidence codes: IEA electronic annotation

Associated genes (1):
- prx-3 (Peroxisomal biogenesis factor 3): implicated via orthology, IEA based on PEX3 (Hsa)
